ATF2 (activating transcription factor 2)
Homo sapiens, ChEA3 tissue library, colon

Content: genes co-expressed with the factor in samples of this tissue

Co-expressed genes (300):
ZNF148 STAU2 ATP7A RHOT1 DCUN1D1 MFAP3 LIN7C LRRC40 YES1 DCAF17 UBR3 C5orf24 SP3 CHM TCF12 SAMTOR SOCS4 ZNF510 ZBTB33 PIBF1 KIAA1143 DPP8 FGFR1OP2 ZNF654 SF3B1
SGMS1 ZBTB1 MTMR6 DHX36 MED23 ARID4B HIBADH TMX1 ZNF852 PRPF40A TCAIM KLHL28 ZNF292 COG5 REST RAB33B ERGIC2 RNF169 HP1BP3 VPS50 H4C8 AP3M1 TBK1 SUZ12 ARL5A
BLZF1 ZNF800 WAPL WASHC4 POT1 MAN1A2 SPTLC1 LZTFL1 ZW10 TRIM23 BACH1 PJA2 HPS3 CAPN7 SHOC2 TTC17 PPP6R3 CEP57 SWT1 NAA30 SPTY2D1 GMCL1 TENT2 RABGAP1 CUL5
PRKCI BLOC1S5 CCNT2 NDC1 KIDINS220 KPNA1 SGPP1 OSGEPL1 USP45 VPS37A AP4E1 ZFX HDAC2 RABGEF1 IFT80 TMLHE MRPL19 SPRTN ARL14EP KYAT3 SVIP LAMTOR3 NBN RPS6KC1 ZNF451
ZNF277 PCNP CDC37L1 H4C3 PGM2 DUS4L ZNF644 ZFR TMEM243 ERCC8 METTL15 AGL H2BC15 STX17 H3C8 FBXO28 H4C15 MAP4K5 FNDC3B ZNF484 SUDS3 PHIP CACUL1 FNIP1 LYSMD3
MTDH IFT74 SDAD1 CEP120 LRIF1 SLF1 H4C5 LANCL1 TRMT13 C6orf120 DOP1A RB1CC1 ESCO1 PKN2 PIK3C2A RPAP3 TMEM237 TBC1D23 WRN SAMD12 STAM2 RLF KIAA1586 CDK8 CWC22
PPP4R3B PTPN4 IPO11 ZNF572 TRIM33 VRK2 NUDT21 FERRY3 TNKS2 RP11-449H3.3 ANAPC10 EXOC5 DCUN1D4 AP1AR RIT1 UBR1 SPIN1 SYAP1 ZNF138 TRAPPC6B ZNF586 MRPS10 DYNC2I1 ITCH BTBD1
PLRG1 HCFC2 METTL14 ADAM10 MFF H2BC4 SCCPDH RNF216 CPSF3 SLC30A6 ANKRD13C PIKFYVE ARMC1 GPATCH2L CAND1 ERCC6L2 ELMOD2 TCP11L2 HACL1 MSANTD4 PRMT3 APC RHEB TRNT1 ZMYM1
AFF4 HSPA9 PAIP1 SMARCA5 TMEM184C CDK19 MIPEP LTN1 ARLN ADAT1 TSNAX TIGD2 AGTPBP1 E2F6 SENP1 MORC3 KIF2A PIGN NUP54 MBD4 ASNSD1 TMED10 CDADC1 RSL24D1 PPIG
ATXN1 MYNN PGM3 ARB2A GTF2A1 TBC1D31 ISCA1 XRN1 DTD2 PLEKHA8 GNG12 H2BC13 FAM133B C1D RP1-34B20.21 APPL1 DDX50 NBAS GCFC2 MNAT1 UFL1 FPGT MIS18BP1 RPL23AP7 MFSD8
TTC21B DNAJB9 SNX14 RSBN1L DLAT ATP6V1A TMEM263 CTPS2 CENPU SCYL2 DEK SRFBP1 TBPL1 BBX FAM76B PAPSS1 RAD51B C21orf91 POLI MRFAP1L1 ZNF92 ECD PEX3 MARCHF7 STAM
ZNF627 CCDC186 ARMC8 ENOX2 MAN1A1 PEX1 FECH SLC9A6 ARHGAP5 JADE3 PNPLA8 GOLM2 UFM1 SMAD5 HAUS2 BTF3L4 PALB2 CREB1 RP11-578F21.1 CWF19L2 ORC3 NUP58 ARL6IP1 BBS7 CSRNP3
